Organism: Saccharomyces cerevisiae S288C
Source: Gene Ontology annotations
Aspect: molecular function
Evidence codes: IDA direct assay; IMP mutant phenotype

Genes annotated directly (1):
- TRM1: enables, IDA PMID:9801306; IMP PMID:9801306

GO term: tRNA (guanine(26)-N2/guanine(27)-N2)-dimethyltransferase activity
Catalysis of the reaction: guanosine(26)/guanosine(27) in tRNA + 4 S-adenosyl-L-methionine = 4 H+ + N(2)-dimethylguanosine(26)/N(2)-dimethylguanosine(27) in tRNA + 4 S-adenosyl-L-homocysteine.
Identifier: GO:0160103
Synonyms: tRNA (guanine(26)-N(2)/guanine(27)-N(2))-dimethyltransferase activity; tRNA (guanosine(26)-N(2)/guanosine(27)-N(2))-dimethyltransferase activity
Parent terms: is a N-methyltransferase activity; is a tRNA (guanine) methyltransferase activity
